heparan sulfate biosynthesis
Homo sapiens, HumanCyc, ConsensusPathDB

Genes (29):
A4GNT, B3GALT6, B3GAT1, B3GAT2, B3GAT3, B4GALT7, EXT1, EXT2, EXTL1, EXTL2, EXTL3, GLCE, HS2ST1, HS3ST1, HS3ST2, HS3ST3A1, HS3ST3B1, HS3ST4, HS3ST5, HS3ST6, HS6ST1, HS6ST2, HS6ST3, NDST1, NDST2,
NDST3, NDST4, XYLT1, XYLT2
